GO term: platelet degranulation
Species: Sus scrofa
Database: Gene Ontology annotations
Description: The regulated exocytosis of secretory granules containing preformed mediators such as histamine and serotonin by a platelet.
Identifier: GO:0002576
Synonyms: platelet exocytosis
Parent terms: is a regulated exocytosis; is a establishment of localization in cell
Child terms with annotated genes: serotonin secretion by platelet (2)
Aspect: biological process
Evidence codes: IEA electronic annotation

Genes annotated directly (3):
- PLEK (pleckstrin): involved in, IEA
- STXBP1 (syntaxin binding protein 1): involved in, IEA
- TPH1 (tryptophan hydroxylase 1): involved in, IEA

Further genes annotated to more specific terms (2):
- SYK (spleen associated tyrosine kinase)
- FCER1G (Fc epsilon receptor Ig)
